jump response
Homo sapiens, Gene Ontology annotations

The sudden, usually upward, movement off the ground or other surface through sudden muscular effort in the legs, following exposure to an external stimulus.

Identifier: GO:0007630
Parent terms: is a adult locomotory behavior
Aspect: biological process
Evidence codes: IEA electronic annotation

Genes annotated directly (1):
- NLGN2 (neuroligin 2): involved in, IEA
